Organism: Homo sapiens
Source: Harmonizome dataset GAD Gene-Disease Associations
Set type: disease
Association: gene-disease associations curated from genetic association studies
Measurement: genetic association by data aggregation from genome-wide association and other genetic association studies

Genes (10):
BDNF, TFAP2B, TPH1, ADORA1, ACHE, PON1, COMT, ADORA2A, MAOA, SLC6A4

Gene set: anxiety disorder
A cognitive disorder that involves an excessive, irrational dread of everyday situations. (Human Disease Ontology, DOID_2030)
